# cdg

Organism: Homo sapiens
Source: Harmonizome dataset GeneRIF Biological Term Annotations
Set type: biological term
Association: gene-biological term associations from literature-supported statements describing functions of genes
Measurement: association by literature curation

Genes (7):
ALG1, ALG6, B4GALT1, DPAGT1, RFT1, SLC35A1, TMEM165
